Gene list: abnormal circulating triglyceride level
Species: Mus musculus (genes given as human orthologs)
Database: Harmonizome dataset MPO Gene-Phenotype Associations
Description: abnormal concentration of naturally occurring esters of three fatty acids and glycerol in the blood; triglycerides are widespread in adipose tissue, commonly circulate in the blood in the form of lipoproteins, and are involved in the process of bidirectional transference of adipose fat and blood glucose with the liver (Mammalian Phenotype Ontology, MP_0011969)
Link: http://www.informatics.jax.org/searches/Phat.cgi?id=MP:0011969
Set type: phenotype
Association: gene-phenotype associations from phenotyping studies of knockout mice
Measurement: association by various assays depending on phenotype

Genes (243):
APOF, FABP6, NR2C2, GSTK1, ABCA1, PLSCR3, CLOCK, WRN, PPP1R3C, FGF23, CNOT3, ADCYAP1, IL21R, GHR, APOA5, TLR5, NUAK2, PPARD, OSTM1, DGAT2, ACACB, MOGAT2, PPP1R3B, RRM2B, MIR122,
HADH, ELK4, CIDEA, PPARG, FFAR1, PCMT1, WWOX, MFSD2A, SIRT3, NKX2-3, ZEB1, SLC40A1, HIF1AN, PRKCI, LIPG, MTTP, AGRP, APOC3, BRD2, ANKRD26, LEPR, KDM3A, ABCB11, LMF1, GNAS,
GNA11, MIA2, MARK4, AQP3, SIRT7, INSIG1, OSBPL8, ADIPOQ, INS, PIK3CB, USH1C, TRPC2, NOS3, FGF21, DLL1, HSD11B1, CAVIN1, LIPE, CAV1, CRH, DUSP1, SCD, CIDEB, CAT, SGO2,
HSD3B7, LEP, SPART, CACNA1B, PRF1, OMA1, NEIL1, PHYH, DGAT1, FOXA2, THRB, IRS2, USHBP1, CPT1C, APOC1, CEBPA, FOXA1, MIR378A, APOE, BAG3, CEACAM1, LIF, TNF, GPR26, MGAT4A,
LIPC, BSCL2, FOXO1, CBL, CIDEC, LIPI, NOS2, ANGPTL4, ELMOD1, ARHGEF4, KCNA6, DNAJC15, TRA2B, PPARGC1B, CAPZB, INPP5K, CD36, APOM, RAPGEF3, CISD2, AQP9, FTO, APOA4, NR1H4, NXPH4,
UMOD, MSTN, ALPI, ADIPOR2, UCP1, INSR, CLPS, HTR2C, MGLL, MYO7A, STARD10, PLA2G12B, SIK3, KMT2B, ACOT11, COL18A1, TXNIP, SLC27A5, PPARA, GPIHBP1, NQO1, ANGPTL3, PLVAP, ALDH16A1, AEBP1,
FABP3, SCP2, EPM2A, CPE, FABP4, LDLRAP1, GCK, LMNA, PNPLA2, RNF10, APC, SLC51A, ABHD5, KLB, VLDLR, PCK1, LPIN1, LDLR, CRTC1, SLC16A1, LPL, GPAM, HCN4, INPPL1, HPN,
ARRDC3, TUB, PRKAB2, AHSG, AGPAT2, STEAP4, SLC38A10, LYPD3, G6PC1, TRPC3, PRLH, MARK2, CSF2, RSBN1, AQP8, KISS1R, ABCG5, PDE6B, PLIN2, CEBPB, OSMR, IRS1, CEP19, ALMS1, SEC61A1,
GALC, SLC5A10, NCOA3, FAM117B, CRHR2, UBR1, G6PC2, SCARB1, C3, PLAGL2, SREBF1, PITX3, NOS1, SLC37A4, PITPNA, MUC2, MC3R, PEX11A, SGMS2, APOB, CES1, LCAT, IGFBP3, MECP2, LAMB2,
TMEM167A, GATM, HNF4A, OCA2, CHRM3, SOAT2, CYP19A1, SPP1, PANK1, CTH, UBE2B, GRIN2D, CBX6, BGLAP, ABCG8, APOA1, ANGPTL8, IL25
